# tricarboxylic acid cycle

Organism: Xenopus tropicalis
Source: Gene Ontology annotations
Aspect: biological process
Evidence codes: IBA biological aspect of ancestor; IEA electronic annotation

A nearly universal metabolic pathway in which the acetyl group of acetyl coenzyme A is effectively oxidized to two CO2 and four pairs of electrons are transferred to coenzymes. The acetyl group combines with oxaloacetate to form citrate, which undergoes successive transformations to isocitrate, 2-oxoglutarate, succinyl-CoA, succinate, fumarate, malate, and oxaloacetate again, thus completing the cycle. In eukaryotes the tricarboxylic acid is confined to the mitochondria. See also glyoxylate cycle.

Genes annotated directly (3):
- sdha (succinate dehydrogenase complex subunit A, flavoprotein (Fp)): acts upstream of or within, IEA
- sdhb (succinate dehydrogenase complex subunit B, iron sulfur (Ip)): acts upstream of or within, IEA
- sdhc (succinate dehydrogenase complex subunit C): acts upstream of or within, IEA

Genes annotated directly: acts upstream of or within, IEA | involved in, IBA (12):
aco2, fh, sdhd, suclg2, mdh2, idh3b, sucla2, suclg1, idh3a, idh3g, dlst, cs

Genes annotated directly: involved in, IBA (7):
- idh2 (isocitrate dehydrogenase 2 (NADP+), mitochondrial)
- ogdh (oxoglutarate dehydrogenase)
- ogdhl (oxoglutarate dehydrogenase like)
- mdh1 (malate dehydrogenase 1)
- mdh1b (malate dehydrogenase 1B)
- sdhaf2 (succinate dehydrogenase complex assembly factor 2)
- idh1 (isocitrate dehydrogenase 1 (NADP+))

Identifier: GO:0006099
Synonyms: citric acid cycle; Krebs cycle; oxidative TCA cycle; TCA cycle
Parent terms: is a primary metabolic process; part of aerobic respiration
